GO term: interleukin-15 receptor activity
Species: Macaca mulatta
Database: Gene Ontology annotations
Description: Combining with interleukin-15 and transmitting the signal from one side of the membrane to the other to initiate a change in cell activity.
Identifier: GO:0042010
Synonyms: IL-15 receptor activity; IL-15R
Parent terms: is a cytokine receptor activity
Aspect: molecular function
Evidence codes: IBA biological aspect of ancestor; IEA electronic annotation

Genes annotated directly (3):
- IL15RA (interleukin 15 receptor subunit alpha): enables, IEA; IBA
- IL2RB (interleukin 2 receptor subunit beta): enables, IEA
- IL2RG (interleukin 2 receptor subunit gamma): enables, IEA
